Organism: Homo sapiens
Source: Enrichr library GeDiPNet 2023
Set type: genes associated with a disease
Resource: http://gedipnet.bicnirrh.res.in/

Genes (20):
AS3MT ATF7IP BRCA2 BUB1B CD9 CHEK2 DMRT1 DPPA3 ERCC1 ERCC4 GDF3 KITLG LATS1 NANOG PHC1 POU5F1 SCNN1A SLC2A3 TP63 TRIP13

Gene set: Neoplasm
